regulation of response to food
Canis lupus familiaris, Gene Ontology annotations

Any process that modulates the frequency, rate or extent of a response to a food stimulus.

Identifier: GO:0032095
Parent terms: is a regulation of response to nutrient levels
Regulates: regulates response to food
Child terms with annotated genes: negative regulation of response to food (11); positive regulation of response to food (2)
Aspect: biological process
Evidence codes: IEA electronic annotation; ISS sequence or structural similarity

Genes annotated directly (2):
- GHRL (ghrelin and obestatin prepropeptide): involved in, ISS; IEA
- PRKCG (protein kinase C gamma): involved in, IEA

Further genes annotated to more specific terms (12):
ADCY3, AGRP, BBS2, BBS4, CARTPT, GDF15, GPR45, LEP, MC4R, MKKS, NENF, PPARA
